# Transmembrane protein: seven transmembrane receptor:  dmsr

Organism: Caenorhabditis elegans
Source: WormCat

Genes (16):
- dmsr-1 (G-protein coupled receptor dmsr-1)
- dmsr-10 (G-protein coupled receptors family 1 profile domain-containing protein)
- dmsr-11 (G-protein coupled receptors family 1 profile domain-containing protein)
- dmsr-12 (G-protein coupled receptors family 1 profile domain-containing protein)
- dmsr-13 (G-protein coupled receptors family 1 profile domain-containing protein)
- dmsr-14 (G-protein coupled receptors family 1 profile domain-containing protein)
- dmsr-15 (G-protein coupled receptors family 1 profile domain-containing protein)
- dmsr-16 (G-protein coupled receptors family 1 profile domain-containing protein)
- dmsr-2 (G-protein coupled receptors family 1 profile domain-containing protein)
- dmsr-3 (G-protein coupled receptors family 1 profile domain-containing protein)
- dmsr-4 (G-protein coupled receptors family 1 profile domain-containing protein)
- dmsr-5 (G-protein coupled receptors family 1 profile domain-containing protein)
- dmsr-6 (G-protein coupled receptors family 1 profile domain-containing protein)
- dmsr-7 (G-protein coupled receptors family 1 profile domain-containing protein)
- dmsr-8 (G-protein coupled receptors family 1 profile domain-containing protein)
- dmsr-9 (G-protein coupled receptors family 1 profile domain-containing protein)
